Organism: Homo sapiens
Source: Harmonizome dataset GeneSigDB Published Gene Signatures
Set type: PubMedID
Association: gene-PubMedID associations by PubMedID of publication reporting gene signature
Measurement: association by data aggregation

Genes (33):
- GADD45A (growth arrest and DNA damage inducible alpha)
- ARHGEF28 (Rho guanine nucleotide exchange factor 28)
- EPS8 (EGFR pathway substrate 8, signaling adaptor)
- LAMC2 (laminin subunit gamma 2)
- CLU (clusterin)
- FOXA2 (forkhead box A2)
- TEC (tec protein tyrosine kinase)
- MYB (MYB proto-oncogene, transcription factor)
- ADGRG1 (adhesion G protein-coupled receptor G1)
- HOXB5 (homeobox B5)
- ITGB4 (integrin subunit beta 4)
- DLX5 (distal-less homeobox 5)
- CELSR1 (cadherin EGF LAG seven-pass G-type receptor 1)
- ICAM2 (intercellular adhesion molecule 2)
- CLDN3 (claudin 3)
- WNT4 (Wnt family member 4)
- MSX1 (msh homeobox 1)
- CLDN7 (claudin 7)
- HOXB6 (homeobox B6)
- PAX8 (paired box 8)
- GRB7 (growth factor receptor bound protein 7)
- CASP6 (caspase 6)
- CFTR (CF transmembrane conductance regulator)
- SOX17 (SRY-box transcription factor 17)
- ELF3 (E74 like ETS transcription factor 3)
- TNXB (tenascin XB)
- GATA6 (GATA binding protein 6)
- HOXB7 (homeobox B7)
- SELENBP1 (selenium binding protein 1)
- EYA2 (EYA transcriptional coactivator and phosphatase 2)
- EFNB2 (ephrin B2)
- ITGA6 (integrin subunit alpha 6)
- KLF5 (KLF transcription factor 5)

Set: 14695345-Table1b
Study: PMID:14695345
Link: http://genesigdb.org/genesigdb/signaturedetail.jsp?signatureId=14695345-Table1b
